GO term: protein N-linked glycosylation
Species: Gallus gallus
Database: Gene Ontology annotations
Description: A protein glycosylation process in which a carbohydrate or carbohydrate derivative unit is added to a protein via the N4 atom of an asparagine residue.
Identifier: GO:0006487
Synonyms: protein amino acid N-linked glycosylation
Parent terms: is a glycoprotein biosynthetic process
Child terms with annotated genes: dolichol-linked oligosaccharide biosynthetic process (16); N-glycan processing (12); protein post-translational transfer of dolichol-linked oligosaccharide (1); protein co-translational transfer of dolichol-linked oligosaccharide (1)
Aspect: biological process
Evidence codes: IBA biological aspect of ancestor; IEA electronic annotation; ISS sequence or structural similarity

Genes annotated directly (5):
- ALG6 (ALG6, alpha-1,3-glucosyltransferase): involved in, ISS
- DDOST (dolichyl-diphosphooligosaccharide--protein glycosyltransferase non-catalytic subunit): involved in, IEA; IBA
- ENTPD5 (ectonucleoside triphosphate diphosphohydrolase 5): acts upstream of positive effect, ISS | involved in, IBA
- ST3GAL1 (ST3 beta-galactoside alpha-2,3-sialyltransferase 1): involved in, ISS
- ST6GAL1 (ST6 beta-galactoside alpha-2,6-sialyltransferase 1): involved in, IBA; IEA; ISS

Genes annotated directly: involved in, IEA (12):
- ALG11 (ALG11, alpha-1,2-mannosyltransferase)
- DPAGT1 (dolichyl-phosphate N-acetylglucosaminephosphotransferase 1)
- GORAB (golgin, RAB6 interacting)
- UBE2J1 (ubiquitin conjugating enzyme E2 J1)
- DOLPP1 (dolichyldiphosphatase 1)
- B4GALT7 (beta-1,4-galactosyltransferase 7)
- ALG5 (ALG5 dolichyl-phosphate beta-glucosyltransferase)
- RFT1 (RFT1 homolog)
- DERL3 (derlin 3)
- ST3GAL4 (ST3 beta-galactoside alpha-2,3-sialyltransferase 4)
- TMEM258 (transmembrane protein 258)
- ALG8 (ALG8, alpha-1,3-glucosyltransferase)

Genes annotated directly: involved in, IBA (16):
A0A8V0XQY2, ALG10, DAD1, ENTPD6, GNPTAB, MGAT4A, MGAT4B, MGAT4C, MGAT4F, MGAT5, MGAT5B, OSTC, PMM1, PMM2, UGGT1, UGGT2

Genes annotated directly: involved in, IBA; IEA (11):
MOGS, MAGT1, TUSC3, B4GALT1, ALG9, MGAT2, RPN2, ALG12, A0A8V1AFT8, STT3B, FUT8

Further genes annotated to more specific terms (18):
A0A1L1RT72, ALG13, ALG14, ALG2, DHDDS, DPM1, ENGASE, FUT10, FUT11, GANC, MAN1B1, MAN2A1, NUS1, SRD5A3, ST8SIA1, ST8SIA3, ST8SIA3L, ST8SIA6
